# cortical sclerosis

Organism: Homo sapiens
Source: Harmonizome dataset GWASdb SNP-Phenotype Associations
Set type: phenotype
Association: gene-phenotype associations by manual GWAS curation
Measurement: genetic association by data aggregation from genome-wide association and other genetic association studies

Sclerosis (abnormal hardening) of cortical bone, characterized by increased radiodensity. (Human Phenotype Ontology, HP_0005652)

Genes (365):
HLA-DRA, IL23R, STAT4, TSBP1, LPP, ATG16L1, NOTCH4, TNXB, BLTP1, OTUD3, ATXN2, ITGAM, HLA-DPA1, ERBB3, BAG6, TAP2, MCCD1, CARINH, HLA-F-AS1, EHMT2, CLEC16A, HLA-DMB, C2, NAA25, CD58,
NKX2-3, ETS1, CTSH, HLA-DQA2, HLA-DQB2, HLA-DRB4, IL13, EVI5, TAGAP, ZGPAT, CFB, TRAF1, TNFRSF1A, TNFSF14, AHI1, TNPO3, LACC1, BTNL2, PUS10, TNIP1, HLA-DQA1, TNFAIP3, GSDMB, CEP43, MST1,
MMEL1, BACH2, GLIS3, ANKRD55, CD86, SIRPG, IL2RA, HLA-DMA, CCR6, CD69, IFIH1, PRKD2, CYP24A1, METTL1, CDSN, PSORS1C1, POU5F1, CTLA4, CBLB, STAT3, SP140, PTPN2, TNFSF15, TCF19, SLC30A7,
KIF1B, BANK1, RNF5, BRD2, NCOA5, SPRED2, PPT2, CDKAL1, ZMIZ1, STAT2, LOC100506459, ITLN1, JAZF1, INAVA, ATXN2L, AGAP2, HORMAD2, SBNO2, DHX16, ICOSLG, AGER, TIMMDC1, MALT1, CD247, CD6,
IGF2, PHRF1, DKKL1, MAPK1, ZNF767P, SKAP2, ICOS, RNASEL, HLA-DPB1, PXK, PLEK, PVT1, ARHGAP31, CD40, CLECL1, CD226, SPATA2, MPV17L2, MERTK, C6orf15, ADAD1, SLC15A2, UBASH3A, BATF, CIMAP1B,
IL7R, CTNNA3, MLANA, ZFP90, LOC100506047, SLC44A4, IL17REL, MACIR, FAM107A, HLA-F, RPS6KB1, KCNMA1, ZBTB46, MANBA, SOX5, PRRC2A, HSPA1L, WHR1, MGAT5, EPS15L1, SKIC2, HCG22, HACE1, PRKRA, SPEF2,
LOC100294145, NELFE, SAE1, AK5, SUMF1, MSH5, MPHOSPH9, MYNN, SNHG28, TMEM39A, CLSTN2, SYK, GRB10, ARHGEF10, GPC5, PVR, ZNF433, KIF21B, VAV2, TRIM31, KANK1, MUCL3, LINC01551, ASAP1, PDZRN4,
CSMD1, LEKR1, NDFIP1, DNAJB11, RAPGEF5, RPL5, RREB1, RELN, FCRL3, NRXN1, MOG, C1GALT1, ALPK2, TRIM2, EGFL6, CHST12, PLCL2, NLRP11, CARMIL1, SLC24A3, TIAM1, TOGARAM2, TLL1, PCSK5, YWHAG,
MET, AXDND1, OPCML, TG, KPNB1, IL12A, LOC100506023, NCKAP5, GPR75-ASB3, SAMD12, VTI1A, POPDC3, POU2F3, FHIT, DDX39B, IMMP2L, HSDL1, ETV6, CDH18, PCDH7, DYSF, DIPK1A, ELMO1, ERBB4, PHACTR2,
HS6ST3, TRIM10, HDAC9, SDCBP2, NXN, TBC1D4, CLDN14, RNF213, PARD3B, TNKS, SMAD3, EFNA5, APBB1IP, MCTP2, CNDP2, GRM7, DGKQ, DPPA2, PKIA, HEMK1, RBMS3, CCHCR1, MAML3, GATC, CYFIP1,
NKAIN2, ALDH1A2, EVA1A, HSD17B2, CD300A, ZNF423, NSD1, CASK, COL27A1, SLIT3, NPHS2, DENND1A, ERG, TGFBR3, LRRC4C, PSORS1C2, ANKRD26P3, GRIK1, NRG1, GALNT17, CTNND2, STX8, E2F5, MAGEB10, TNP2,
RBFOX1, TRAPPC9, ST6GALNAC3, LOC388210, CACNA2D1, CPVL, MUC22, PTCHD1-AS, CPE, KSR2, ARHGEF12, CADM2, MUC21, SYN3, ZBTB20, CRACD, CPNE4, AACS, RIN2, BABAM2, ARHGEF3, TRIM26, ASB3, APOM, DNAAF4,
A2ML1, PLXNA2, CNTN6, ROBO2, OSBP2, NCF4, IL6, EPHA6, SFSWAP, LOC158435, RPS6KA1, ARHGAP17, PPP3CA, ZFP69, IL7, RAB3B, HNRNPLL, RRP1B, ALK, ARMC9, GFI1, AGBL1, KDM4C, TSPAN16, IRAK2,
GRIK4, GIMAP1-GIMAP5, DSCAML1, NOL10, TENM4, CENPM, AGPAT1, CHODL, RSPO2, NPAS3, C1QB, SUSD3, DOCK2, SORBS2, CADPS2, FBXO32, USP8, HPGDS, DNM3, LRRK1, UNC5B, PTGER3, CTNNA2, ICAM3, PDZD2,
CDH11, TTYH2, IL12RB2, HAPLN1, COL25A1, PAK5, TAFA1, MXD1, HDGFL3, DIAPH1, CYB5B, LOC440600, KLRB1, DSCAM, STK39

Link: http://jjwanglab.org/gwasdb/gwasdb2/gwasdb2/go_trait/HP:0005652
